Organism: Saccharomyces cerevisiae S288C
Source: Gene Ontology annotations
Aspect: biological process
Evidence codes: NAS non-traceable author statement

Genes annotated directly (5):
- CLN2 (cyclin CLN2): involved in, NAS PMID:2569741
- CLN3 (cyclin CLN3): involved in, NAS PMID:2569741
- CKS1 (cyclin-dependent protein kinase regulatory subunit CKS1): involved in, NAS PMID:2569741
- CDC28 (cyclin-dependent serine/threonine-protein kinase CDC28): involved in, NAS PMID:2569741
- CLN1 (cyclin CLN1): involved in, NAS PMID:2569741

Complexes and other annotated entities (3):
- CLN1-CDC28 kinase complex: involved in, NAS PMID:2569741
- CLN2-CDC28 kinase complex: involved in, NAS PMID:2569741
- CLN3-CDC28 kinase complex: involved in, NAS PMID:2569741

Further genes annotated to more specific terms (21):
BRE1, CCR4, CDC25, CHL1, CLB1, CLB2, CLB5, CLB6, CYS4, DCR2, DDC1, DOT1, GID8, MSA1, RAD6, RAD9, RIE1, SDA1, WHI3, WHI5, XRN1

GO term: regulation of cell cycle G1/S phase transition
Any signaling pathway that modulates the activity of a cell cycle cyclin-dependent protein kinase to modulate the switch from G1 phase to S phase of the cell cycle.
Identifier: GO:1902806
Parent terms: is a regulation of cell cycle phase transition
Regulates: regulates cell cycle G1/S phase transition
Child terms with annotated genes: negative regulation of cell cycle G1/S phase transition (7); positive regulation of cell cycle G1/S phase transition (17); regulation of G1/S transition of mitotic cell cycle (24)
